Organism: Canis lupus familiaris
Source: Gene Ontology annotations
Aspect: molecular function
Evidence codes: IBA biological aspect of ancestor; IEA electronic annotation

Genes annotated directly (4):
- RAD50 (RAD50 double strand break repair protein): contributes to, IEA
- BIVM (basic, immunoglobulin-like variable motif containing): enables, IBA
- MRE11 (MRE11 homolog, double strand break repair nuclease): enables, IBA; IEA
- ERCC5: enables, IBA

Genes annotated directly: enables, IEA (5):
ASTE1, ENDOG, ERCC4, EXOG, RBBP8

Further genes annotated to more specific terms (2):
SND1, XRCC1

GO term: single-stranded DNA endonuclease activity
Catalysis of the hydrolysis of ester linkages within a single-stranded deoxyribonucleic acid molecule by creating internal breaks.
Identifier: GO:0000014
Synonyms: single-stranded DNA endodeoxyribonuclease activity
Parent terms: is a DNA endonuclease activity; is a hydrolase activity, acting on ester bonds
Child terms with annotated genes: 3' overhang single-stranded DNA endonuclease activity (4)
